GO term: azurophil granule membrane
Species: Bos taurus
Database: Gene Ontology annotations
Description: The lipid bilayer surrounding an azurophil granule, a primary lysosomal granule found in neutrophil granulocytes that contains a wide range of hydrolytic enzymes and is released into the extracellular fluid.
Identifier: GO:0035577
Synonyms: primary granule membrane
Parent terms: is a lysosomal membrane; is a secretory granule membrane; part of azurophil granule
Aspect: cellular component
Evidence codes: IEA electronic annotation

Genes annotated directly (1):
- VAMP8 (vesicle associated membrane protein 8): located in, IEA
